BARHL2 (BarH like homeobox 2)
Homo sapiens, ChEA3 tissue library, all tissues

Content: genes co-expressed with the factor in samples of this tissue

Co-expressed genes (300):
FIMP1, KIF5C, FNDC5, LHX5, TMEM163, MAP6, GBX1, NACAD, MAP1B, UBE2V1P1, SCRT1, NAV1, LRTM2, TBR1, CNGB1, GPM6A, STMN2, CNIH2, CCER2, AC009014.3, ELAVL3, TTC9B, GDAP1L1, UCHL1, GNG3,
UNCX, NDRG4, TPSG1, DNER, INA, NMNAT2, PTMAP1, ELFN1, ATP6V1G2, NHLH1, FAM171A2, LHX2, NICOL1, LINGO1, ATCAY, SVOP, CHRNA4, NEFM, CELF5, CDKN1C, STMN3, CNTN2, ADCY2, ELAVL4, STMN4,
CPNE9, SEZ6L2, PHF21B, FAM219A, NFASC, CNTNAP2, ZFHX4, LHX9, SBK1, DPYSL4, GDF1, TAGLN3, ENO2, BRSK2, TMEM59L, STOX2, CT45A11P, TUBA1A, GPC2, SEPHS1P4, CCNI, GNAZ, RP11-210H10__A.1, DMRTA2, MYT1,
ISLR2, KHDRBS3, NYAP1, CELF4, EOMES, MAPT, NCAM1, TOP3BP1, NDUFB8, EBF3, NKAIN4, RP4-775C13.1, MAB21L1, CHST8, ZSCAN18, APC2, CTB-95B16.1, GAP43, PCBP4, INSM1, RAB15, PAGR1, CHN2, PPP1R3F, ZNF114,
CAMK2N2, HMGN1P15, CLIP3, KLHDC8B, SLIT1, NDST3, CDK5R2, ZFTA, NEFMP1, KLC1, APLP1, DRC5, APBB1, MPP3, ENOX2, RHBDL3, MSANTD3-TMEFF1, REM2, TCEAL2, NEDD8, CELF3, CACNB3, MYO16, MYT1L, NDN,
SNN, KIAA0408, LHFPL4, ZIC1, DDAH2, SRRM3, H3-3A, LHX1, RADIL, EFNA3, SLC17A6, INSM2, CAMK4, IGSF21, GMFB, MDGA1, SVBP, UPF3AP3, GDI1, INAFM1, NAP1L2, TEX29, NRN1, KALRN, RP11-325O24.5,
SSBP3, BEX4, TUBB2B, ARL3, TPT1P1, MRFAP1, ASIC1, L1CAM, PURG, CEND1, BASP1, PPM1L, TBCA, DCC, CERS1, RTN1, GTF2IP1, CAMKV, TAFA5, BCL7A, RIMS3, PTPN5, MAPK8IP2, OLFM1, EBF2,
CDK5R1, BRSK1, LSM14B, BSN, AC005086.2, GAL3ST4, RUFY3, PNISR, KLHL29, SCN3B, RP11-164H5.1, WASF1, GPRIN1, DPYSL3, CBLN1, BEX2, MANEAL, TCAF1, ONECUT2, ZNF48, DTX3, ANKRD37, TMEM200B, CCDC74BP1, COX7C,
MT-ND3, PEBP1, NRXN1, HABP4, ANK3, ZNF428, ACTL6B, NLGN2, GNAS, CTNND2, MAST1, RND2, MORF4L1P4, SCAMP5, CDKN2D, IGHVII-30-43, DKKL1, EFS, MEX3A, TCEAL6, CRMP1, KIF3A, NOVA1, YBX3P1, HSD11B1L,
NUTM2E, PAK3, TMEM121B, SYT11, KCNC1, EMX2, PRR35, SLITRK4, RPL37A, CREG2, MRPS21P1, NDUFS5, CRH, LRRC4C, STXBP1, SERF1B, C1orf122, MGAT3, TENM1, DRD2, IMMP1L, NHLH2, CTNNBIP1, NSG1, ELAVL2,
SLC4A5, PSD2, GPR162, COX7A2, ME2P1, SRGAP3, PRKCG, NGRN, CACNA2D1, BCL2L2-PABPN1, TUBB3, PCP4L1, GPR153, GDF11, APBA2, AMPH, TMEM169, MAGEF1, FXYD6, SORCS2, CELSR3, NKAIN1, DPYSL5, CCDC184, TMEM8B,
TMEM196, SEPTIN3, MORN4, KCNK9, TTBK1, ZNF602P, CABP7, GNG4, TCEAL5, CASTOR3P, SV2A, NPM1P40, RP11-283C24.2, DNAL4, SLC8A2, MAPK11, AGBL3, TP73, COX7BP1, SLC22A17, PRRT2, ZNF610, RP5-878I13.1, RTL8C, TENM4
